ZNF284 (zinc finger protein 284)
Homo sapiens, DoRothEA, low-confidence levels D and E

Confidence scale: A (highest, curated) to E (lowest, predicted from motifs or co-expression)

Confidence E, positive mode of regulation (85):
ABCC10 ABCD4 ALKBH6 ANKRD13D AP1G2 B3GAT3 BIVM C12orf76 C2orf68 C8orf76 CATSPERH CCDC66 CLK2 COPS7B COX19 CRYGS CUZD1 CXXC1 DFFB ELMOD3 ERCC5 FBXO48 FSAF1 HDAC10 HECTD3
HINFP IKBKB KCTD13 LEAP2 LIME1 LTO1 LYG1 MARCHF9 MEN1 MITD1 MMS19 MRPL53 MSANTD2 MSS51 MTRF1 MYO18A NECAP2 NEIL1 NUP42 PHF11 PIH1D1 POLR2H PRPF39 PRR3 RETREG3
SETD4 SLC38A9 SPIN2A STAT2 SUGP1 SULT1A3 TAFAZZIN TARBP2 TEPSIN TIAL1 TMCO6 TRIM27 TRIM65 TRMT10B TTC9C WDR33 ZNF133 ZNF182 ZNF211 ZNF224 ZNF225 ZNF234 ZNF264 ZNF30 ZNF354A
ZNF443 ZNF547 ZNF623 ZNF707 ZNF764 ZNF785 ZNF814 ZNF836 ZNF875 ZSCAN9
